# ATINVICITINIB

Organism: Homo sapiens
Source: Probes & Drugs

Targets (4):
- JAK2 (Janus kinase 2): biochemical pActivity 7.22
- JAK3 (Janus kinase 3): biochemical pActivity 5.95
- JAK1 (Janus kinase 1): biochemical pActivity 8.41
- TYK2 (tyrosine kinase 2): biochemical pActivity 7.89
